Curated Gene Ontology annotations of one organism
Evidence codes: EXP inferred from experiment; IDA direct assay

sodium channel inhibitor activity (molecular function, GO:0019871)
- P84510 (Beta-theraphotoxin-Ps1a): enables, IDA PMID:16267209

toxin activity (molecular function, GO:0090729)
- P84510: enables, IDA PMID:16267209

venom-mediated inhibition of voltage-gated sodium channel activity (biological process, GO:0044493)
- P84510: involved in, IDA PMID:16267209

extracellular region (cellular component, GO:0005576)
- P0DL74 (Voltage sensor toxin 3): located in, EXP PMID:24211312
- P61231 (Kappa-theraphotoxin-Ps1b): located in, EXP PMID:10051143
- P61230 (Kappa-theraphotoxin-Ps1a): located in, EXP PMID:10051143
- P84510: located in, IDA PMID:16267209
- P0DL73 (Toxin GTx1-15): located in, EXP PMID:24211312

Organism: Paraphysa scrofa
